Organism: Homo sapiens
Source: BloodGen3 blood transcription modules
Method: co-expression across 16 blood transcriptome conditions

Genes (18):
CACNA1E CR1 KAZN KREMEN1 GPR63 SLC26A8 GPR141 TIFA LOC646434 ADORA2B MAK HS.162734 EFEMP2 VDR LOC643550 MERTK WWP2 LOXL3

Module: M16.98
Module aggregate: A35
